GO term: ciliary pocket membrane
Species: Bos taurus
Database: Gene Ontology annotations
Description: That part of the plasma membrane found in the ciliary pocket (also called flagellar pocket).
Identifier: GO:0020018
Synonyms: cilial pocket membrane; cilium pocket membrane; flagellar pocket membrane
Parent terms: is a ciliary membrane; part of ciliary pocket
Aspect: cellular component
Evidence codes: IEA electronic annotation; ISS sequence or structural similarity

Genes annotated directly (2):
- EHD1 (EH domain containing 1): located in, IEA; ISS
- SNAP29 (synaptosome associated protein 29): located in, ISS; IEA
